GO term: [3-methyl-2-oxobutanoate dehydrogenase (lipoamide)]-phosphatase activity
Species: Macaca mulatta
Database: Gene Ontology annotations
Description: Catalysis of the reaction: H2O + O-phospho-L-seryl-[3-methyl-2-oxobutanoate dehydrogenase] = L-seryl-[3-methyl-2-oxobutanoate dehydrogenase] + phosphate.
Identifier: GO:0047385
Synonyms: branched-chain 2-keto acid dehydrogenase phosphatase activity; branched-chain alpha-keto acid dehydrogenase phosphatase; branched-chain oxo-acid dehydrogenase phosphatase activity
Parent terms: is a phosphoprotein phosphatase activity
Aspect: molecular function
Evidence codes: IEA electronic annotation

Genes annotated directly (1):
- PPM1K (protein phosphatase, Mg2+/Mn2+ dependent 1K): enables, IEA
